Organism: Saccharomyces cerevisiae
Source: YeastEnrichr library GO Molecular Function 2018
Set type: genes annotated to a Gene Ontology molecular function

Genes (39):
VPS4, MCX1, SSC1, VPS33, MCM7, SSZ1, HSP104, CRS1, ORC5, MSH2, RLI1, TDA10, HMI1, SMC2, SSA2, RBK1, PMS1, ECM10, PGK1, SRS2, MSH6, SSQ1, KAR2, MLH1, SSA1,
CDC6, SSE1, NEW1, CDC123, SSA3, ARP3, YTA12, LHS1, ARP2, ORC1, SSB1, SSA4, DYN1, SSB2

Set: ATP binding (GO:0005524)
